Structure: ABarpaapaa
Species: Caenorhabditis elegans
Database: Alliance of Genome Resources curated wild-type expression
Description: Embryonic cell of pedigree ABarpaapaa, precursor of hyp6 syncytium.
Identifier: WBbt:0006119
Parent terms: is a embryonic cell

Genes expressed here (2):
- egl-18 (Putative transcription factor egl-18): (Nematoda Life Stage, in situ reporter) PMID:11532911
- elt-6 (Transcription factor elt-6): (Nematoda Life Stage, in situ reporter) PMID:11532911
